Renal dysplasia and retinal aplasia (disorder)
Homo sapiens, Enrichr library DisGeNET

Set type: genes associated with a disease
Resource: https://www.disgenet.org

Genes (17):
ALDH3A2, CALM1, CALM2, CALM3, CEP164, CEP290, IFT54, INVS, IQCB1, NPHP1, NPHP3, NPHP4, RPGR, RPGRIP1L, SDCCAG8, TMEM218, WDR19
